MP:0004275 abnormal postnatal subventricular zone morphology
Mus musculus, Enrichr library MGI Mammalian Phenotype 2017

Set type: genes associated with a phenotype

Genes (19):
Arx, Cckar, Cln3, Dab1, Foxj1, Fzr1, Htt, Lgals1, Lrp8, Mcm2, Ncam1, Npy1r, Npy2r, Pax6, Rbl1, Reln, Shh, Vax1, Zbtb18
